# ZNF618 (zinc finger protein 618)

Organism: Homo sapiens
Source: ChEA3 tissue library, all tissues
Content: genes co-expressed with the factor in samples of this tissue

Co-expressed genes (300):
MAP6 PHF21B GAREM1 DPYSL4 MEX3A IGF2BP2 CNOT6 ZZEF1 LHX2 RPS15AP38 GPR162 ZIC1 AC007365.4 SOX1 RPL17P25 AC069154.4 VANGL2 EFS SDK2 SBK1 KCNK10 FZD3 RPL27A PRR36 SREK1IP1
CRB2 PCGF2 SALL2 RPS3AP42 AC017080.1 FAM171A2 USP35 TCAF1 CNTFR RCOR2 CNIH2 DPYSL5 ZFTA DPYSL3 IL17RD WASF3 GPC2 NPIPA3 DDAH2 ZNF428 RP4-682E18.1 CBX1 NLGN2 ATP5MGP3 NICOL1
RPL38P1 SSBP3 GNAZ SMARCA4 NKAIN1 IGFBP2 ZFHX4 CDON STOX2 DHRS12 CTD-3018O17.5 SOX3 SRGAP3 TUBB2B H3P6 RP11-283C24.2 ELFN1 CTD-2218G20.1 TSPAN11 RP11-325O24.5 ITSN1 CHD7 TUBA1A EPHB2 RACK1
PADI6 SOX12 NDN ZNF423 DCHS1 TMEM89 MARCKSL1 MAP1B UCHL1 CTD-3199J23.6 RPL13 PNISR GTF2IP1 POU3F3 NLRP5 NIPSNAP1 RP11-83M16.1 MYH10 ADAMTS7 OR9Q1 SEMA5B SIX3 CTD-2651B20.2 ARHGAP33 MACROH2A2
ZAR1L RPL17P37 RP11-573G6.2 TENM3 CDKN1C RPL7AP73 LRRN1 ZP2 NEO1 HSD11B1L GLI3 SRPK2P1 TPSG1 TUBB8B MYT1 AFDN MDK RPS24P17 ATCAY BMP15 CENPV YWHAE PPDPF SHOX MDFI
UNCX LINGO1 ZNF462 MAGED4B BASP1 STMN2 CTXN1 RPL27AP8 CBX2 GNAS MEIS3 ZP3 NFATC4 MIDN ZNF219 ZP4 TSPAN18 SHROOM2 MAGEF1 KIF5C EID2 SMO RPS15AP11 GAP43 CRMP1
BOC OTX2 RBFOX2 NRBP2 CTD-2555K7.1 IFT74 TUBB8 RP11-296O14.1 IGLON5 NKAIN4 ELAVL3 RP11-674I16.2 ARVCF NSD2 RPL3P4 RPL17 GKAP1 UBE2R2 RP11-318G8.2 LHX5 IGDCC3 RPL17P1 FAM222B AC240274.1 ADGRL2
RP5-878I13.1 RSF1 FEZF2 HES4 FIMP1 GPM6A INA TTC3 SDK1 CIB2 MAB21L3 GDAP1L1 CELF3 TLE6 NHLH1 RP11-107F6.4 DBN1 FRMD4A CELF5 BCORL1 DRAXIN CCDC177 RP11-156G14.6 CACNG7 ST8SIA2
ZNF48 PHF14 AUTS2 MATCAP1 NLRP13 CDH2 NLRP4 SMARCC1 AC073657.1 AGPAT4 H3C9P CDH4 NREP HNRNPA1P40 TUBB8P10 COL2A1 GPR173 TLE4 GDF11 ANKRD13B LRRC55 RPS15AP12 NPM1P40 GLI2 EFNB2
RP1-52D1.1 CAMSAP1 FGFR1 NAV1 FBN3 ZFHX2 FAM171A1 AC012671.2 TELO2 UBTD2 PCBP4 GREB1L PXDN AC017078.1 PLPPR3 C11orf40 INSM1 WSCD1 ASTL SHC2 ZSCAN18 TMEM8B MEGF8 SOX21 RUFY3
DTX3 CSNK1E DNMT1 RP11-302F12.1 PROSER1 B4GALNT4 PTPRS DACH1 CTB-50L17.2 SIX5 CTD-2086L14.1 RP1-153P14.3 JAM3 H2BW2 TMEM200C FBXL7 ELAVL4 COL4A6 CSRP2 RPS27P14 NYNRIN PLXNA1 CTB-63M22.1 TXNL4A LEMD1
RP11-382A20.3 SPINK9 ZNF521 COL26A1 TUBB8P7 NOVA1 ANO8 TENM4 RP11-7F18.1 BRSK2 KLHDC10 CACNA1H MSRB2 H3-3A ARMCX7P CTB-47B11.1 CHD4 DYNC1I2 CHRNA4 DHX40 RP11-478C6.4 COA8 MAP2 RPS29 GPR153
